IRX2 (iroquois homeobox 2)
Homo sapiens, ChEA3 tissue library, hematopoietic

Content: genes co-expressed with the factor in samples of this tissue

Co-expressed genes (300):
LAMC2 TNS4 KRT7 SAA1 SFN PERP PKP1 KRT14 KRT6A KRT5 KRT17 KRT6B SERPINB5 PTHLH S100A14 GJB3 ITGB4 LAMB3 SAA2-SAA4 ADGRF4 SNAI2 LCE3D KRT19 TRIM29 FGFBP1
NLRP3P1 S100A2 ITGB6 LAMA3 EGFR C1orf116 CLDN1 COL17A1 DSP SLC8A2 SERPINB3 ALDH1A3 CKMT1A PMEPA1 MET CKMT1B CBLC RAB25 S100A7 EPHA2 RSPO4 SPRR1B TFAP2A FAT2 F3
IL1A ANXA8L1 SEMA3F BNC1 ANXA8 TACSTD2 SDC4 SH2D5 PERM1 FHOD3 NKX2-8 ERRFI1 CDH3 KLF5 ITGA3 CH507-42P11.2 GRB7 PLCH2 AC234582.1 RHOD KRT6C SBSN C1QL1 SCNN1A IRX2-DT
UCN2 CAV1 SACK1H CDS1 GJB5 IRF6 GJB2 PHLDA2 MST1R IGFL1 CEP170B ITGA6 BCL9L KRT16P5 PCDH1 C19orf33 NIPAL4 LCE3E CAV2 DDR1 ZBTB45P2 COL4A6 SEPTIN10 PTPRF SDC1
RP11-456N14.6 CAMSAP2 CNOT12 HRCT1 LAMA5 PLXNA2 SOX15 OSMR SACK1B TENT5B KCNS1 CRCT1 DKK3 DSC3 TGFA AJUBA KIAA1217 AHNAK2 SIX2 PDLIM4 CLDN7 EPAS1 FBXO2 COL7A1 LAD1
ARHGEF34P EFEMP1 SPRR3 CLCA2 PPL MYO1B CDKN2A SOX9 TRNP1 FOSL1 KIF1C NAGS ARHGEF16 DAB2IP CDC42EP1 KRT80 TMEM54 TGFBI TINAGL1 RP11-411G2.1 ITGA2 RP11-757F18.3 SNX7 PPP1R14C TPBG
KLK14 RAPH1 GAS1 TGM1 SERINC2 SOWAHC RP1-20N18.10 FGF14 SIX1 GCK CA12 ANXA2 LAMB1 NTF4 SPRR1A HAS3 NNMT SH3PXD2B ITPR3 CLDN34 CALML3 PPIC BAG3 CCK MCAM
OR5BA1P LGALS7 IGFBP7 MAL2 ADIRF OR52N4 KCTD11 TNFRSF12A EPPK1 HNRNPMP1 CADM3 EFNB1 PORCN RP11-1223D19.6 DCN YBX2 MAP6 SYNPO IL17C HSPB2-C11orf52 DNAJB5 MRGPRX4 OVOL1 C3 ATP5F1AP2
GRIN3B CLMP SERTAD4 ARHGEF5 PKP3 RPL31P53 OR2G6 PRSS23 ELOVL4 CDC42EP5 LRRC69 HSF2BP TREH PDPN SMTN TFCP2L1 FAT1 LIMA1 SHC1 FSTL3 VSTM2L CRYAB KRT16 RP11-219G17.6 IL20RB
SLC7A5 MYL9 PARVA SPSB1 EIF5AL1 LARP6 DAG1 TPM2 RP11-310H4.6 LRIG3 DSTN KRT16P6 SACK1G AMOTL2 ZNF3 ANTXR1 FZD8 PTPRU MT2A FOXC2 AC006077.4 EHF FBLIM1 NECTIN1 WWC1
IRS1 CTD-2587H24.4 RP11-820K3.4 AMIGO2 CASKIN1 FN1 CTD-2207O23.10 PCSK7 HOXC9 RIPK4 BCAR3 UBE2CP3 KRTAP1-5 RP13-492C18.2 GPX8 RNASE7 CHST3 DDTL RNASEK-C17orf49 RP11-468E2.2 KIRREL1 MYO10 CDH13 CCN1 FOXE1
MMP14 WWTR1 PALLD EXT1 CDKN2B ENAH PLEKHN1 STC2 KRT87P IER3 GLI3 C11orf87 EPB41L1 RP11-424E7.5 GNG12 BCAR1 FHL2 FOXD1 TNS2 ANLN MFAP5 S100A16 WLS CALD1 HPCA
